Organism: Caenorhabditis elegans
Source: WormEnrichr library Coexpression Predicted GO Biological Process 2018
Set type: genes predicted for the term from their co-expression with genes already linked to it

Genes (200):
T16G12.1 nol-6 ima-3 snf-6 tub-2 zyg-8 ntl-4 acl-8 chc-1 let-805 gbf-1 atad-3 tsg-101 gsy-1 ubr-1 copb-1 par-1 epg-3 egl-45 ebp-1 npp-7 atx-2 acn-1 tfg-1 tars-1
uso-1 nprt-1 epg-5 eel-1 sec-31 eelo-2 gck-1 T04B8.5 rle-1 F44E7.4 max-2 pigk-1 plx-1 tat-5 rfgp-2 sel-2 vps-50 mel-28 mab-10 tat-3 luc-7L3 tftc-1 dnj-25 ccct-1 rme-1
rga-4 Y16B4A.2 sti-1 npp-3 Y59C2A.2 pod-2 copg-1 gly-3 lis-1 laf-1 ssl-1 sec-16A.1 znfx-1 let-2 xpd-1 cdc-48.2 cand-1 abce-1 Y56A3A.2 unc-116 nhl-2 cul-3 srpa-72 wars-1 tsn-1
pph-5 nuo-5 ears-1 cogc-4 abcf-3 hsp-6 hsp-90 npp-9 rps-4 ego-2 hsp-4 R06F6.8 agef-1 apc-17 scc-2 sec-61.A fkb-6 rde-12 dhhc-8 tbc-17 rpn-1 unc-11 men-1 vbh-1 clp-7
lin-13 nhx-8 sqv-6 skih-2 cdk-12 acly-1 xrn-1 ppk-3 clh-5 ctsa-2 spg-7 rme-8 pmt-2 pst-1 uba-5 sfa-1 sec-23 taf-6.2 gpa-16 hmt-1 rpsa-1 gld-4 haf-6 dhhc-7 elo-3
ahcy-1 mars-1 eef-1A.2 nos-3 unc-52 gcn-1 zyg-9 pygl-1 pad-1 hecd-1 eat-6 K02F3.2 sqd-1 vps-11 ttc-7 rack-1 xrn-2 snrp-200 par-4 cmtr-1 nsun-2 col-99 cra-1 skn-1 hgap-2
lin-36 npp-14 cars-1 let-711 copd-1 mca-3 eif-3.B ama-1 srf-3 vps-15 Y57A10A.31 cdc-37 hsp-1 hpo-11 gck-4 ntl-3 hsp-60 smp-2 F22G12.4 gck-3 kcc-1 fln-1 pifk-1A emb-9 vab-19
cpb-1 eat-17 wve-1 hpo-29 gap-3 ubc-26 gfat-1 Y54E2A.4 copb-2 top-3B psme-4 Y41D4A.4 eef-2 cogc-1 pab-1 mrck-1 erm-1 rpl-8 coq-8 pezo-1 pigw-1 copa-1 cnt-1 tln-1 Y54E10A.11

Gene list: COPII-coated vesicle budding (GO:0090114)
